Disease: Trigonocephaly 2
Species: Homo sapiens
Database: Rat Genome Database disease ontology annotations
Identifier: DOID:9005762
Synonyms: TRIGNO2
Parent terms: is a Nonsyndromic Trigonocephaly
Evidence codes: IAGP association of genotype and phenotype

Genes annotated directly (1):
- FREM1 (FRAS1 related extracellular matrix 1): IAGP from ClinVar; IAGP from OMIM; IAGP from ClinVar PMID:21507892; 2 more
